nitrate transmembrane transport
Gallus gallus, Gene Ontology annotations

The directed movement of nitrate into, out of or within a cell, or between cells, by means of some agent such as a transporter or pore.

Identifier: GO:0015706
Parent terms: is a transmembrane transport; is a nitrate import
Aspect: biological process
Evidence codes: IEA electronic annotation

Genes annotated directly (1):
- SLC5A8 (solute carrier family 5 member 8): involved in, IEA
